# regulation of JNK cascade

Organism: Drosophila melanogaster
Source: Gene Ontology annotations
Aspect: biological process
Evidence codes: IBA biological aspect of ancestor; IDA direct assay; IEA electronic annotation; IGI genetic interaction; IMP mutant phenotype; IPI physical interaction; ISS sequence or structural similarity

Any process that modulates the frequency, rate or extent of signal transduction mediated by the JNK cascade.

Genes annotated directly (8):
- Mkp (MAP kinase-specific phosphatase): involved in, IBA
- XNP (XNP): involved in, IGI with hep PMID:17531976
- Cln3 (Cln3): involved in, IMP PMID:19028667
- syd (sunday driver): involved in, ISS
- MAPk-Ak2 (MAP kinase activated protein-kinase-2): involved in, IGI with bsk PMID:21829386; IGI with Mkk4 PMID:21829386; IGI with Tak1 PMID:21829386
- cno (canoe): involved in, IGI with bsk PMID:14504224; IMP PMID:14504224
- Aplip1 (APPL-interacting protein 1): involved in, IPI with hep PMID:11912189; IEA; ISS
- Lkb1 (Lkb1 kinase): involved in, IDA PMID:16273080

Shown not to apply (1):
- Rap1 (Rap1 GTPase): involved in, IGI with bsk PMID:14504224; IMP PMID:14504224

Further genes annotated to more specific terms (65):
PXo, ebi, ben, Wnt2, Mnat9, Cka, cpa, Tnks, Pvr, Traf4, mbc, SkpA, Tao, Uev1A, lncRNA:acal, Cdc42, Ask1, Traf6, mir-306, ics, peb, Ced-12, Alg-2, raw, spoon,
fmt, POSH, Gadd45, Rala, Pvf1, Mnn1, Crk, Atg9, grnd, ALiX, crc, egr, hppy, Rnf146, stck, JMJD6, Gbp1, rpr, Strip, CYLD, pont, mir-79, lncRNA:Hsromega, Tak1, HUWE1,
flw, Ptp61F, slpr, Urm1, alph, rdx, sigmar, Rac1, park, Diap1, PEK, Sac1, cpb, Usp5, PpV

Identifier: GO:0046328
Parent terms: is a regulation of MAPK cascade
Regulates: regulates JNK cascade
Child terms with annotated genes: negative regulation of JNK cascade (29); positive regulation of JNK cascade (38)
